Organism: Mus musculus
Source: singleCellBase
Tissue: Mini-intestine

Markers, PMID 32939089 (4):
Fgfbp1 Dmbt1 Pdss1 Prss32

Markers, PMID 32939089 (5):
- Ada (adenosine deaminase)
- Pmp22 (peripheral myelin protein 22)
- Serpinb1a (serine (or cysteine) peptidase inhibitor, clade B, member 1a)
- Krt20 (keratin 20)
- Ifrd1 (interferon-related developmental regulator 1)

Cell type: Enterocytes, Mini-intestine
Subtypes: Immature enterocytes; Villus-top enterocytes
Papers: Homeostatic mini-intestines through scaffold-guided organoid morphogenesis
